Organism: Homo sapiens
Source: Enrichr library CORUM
Set type: subunits of a protein complex or assembly
Resource: http://mips.helmholtz-muenchen.de/genre/proj/corum/

Genes (10):
- RBBP4 (RB binding protein 4, chromatin remodeling factor)
- RBBP7 (RB binding protein 7, chromatin remodeling factor)
- GATAD2A (GATA zinc finger domain containing 2A)
- MBD2 (methyl-CpG binding domain protein 2)
- GATAD2B (GATA zinc finger domain containing 2B)
- RCOR1 (REST corepressor 1)
- CHD3 (chromodomain helicase DNA binding protein 3)
- HDAC1 (histone deacetylase 1)
- MTA2 (metastasis associated 1 family member 2)
- MBD3 (methyl-CpG binding domain protein 3)

Gene list: HDAC1-associated core complex cII (human)
